Gene set: Ossification of the posterior longitudinal ligament of the spine
Species: Homo sapiens
Database: Enrichr library Rare Diseases AutoRIF Gene Lists
Set type: genes associated with a disease
Resource: https://amp.pharm.mssm.edu/geneshot/

Genes (54):
- ACAN (aggrecan)
- ALMS1 (ALMS1 centrosome and basal body associated protein)
- ANGPT1 (angiopoietin 1)
- BMP2 (bone morphogenetic protein 2)
- BMP4 (bone morphogenetic protein 4)
- C2 (complement C2)
- C3 (complement C3)
- C5 (complement C5)
- C6 (complement C6)
- C7 (complement C7)
- CDH13 (cadherin 13)
- CHIA (chitinase acidic)
- COL10A1 (collagen type X alpha 1 chain)
- COL11A2 (collagen type XI alpha 2 chain)
- COL17A1 (collagen type XVII alpha 1 chain)
- COL1A1 (collagen type I alpha 1 chain)
- COL6A1 (collagen type VI alpha 1 chain)
- DKK1 (dickkopf Wnt signaling pathway inhibitor 1)
- ENPP1 (ectonucleotide pyrophosphatase/phosphodiesterase 1)
- FGFR1 (fibroblast growth factor receptor 1)
- GDNF (glial cell derived neurotrophic factor)
- HAL (histidine ammonia-lyase)
- IFNG (interferon gamma)
- IGF1 (insulin like growth factor 1)
- IL15 (interleukin 15)
- IL15RA (interleukin 15 receptor subunit alpha)
- MAF (MAF bZIP transcription factor)
- MAK (male germ cell associated kinase)
- NPL (N-acetylneuraminate pyruvate lyase)
- P2RY1 (purinergic receptor P2Y1)
- PDF (peptide deformylase, mitochondrial)
- PHEX (phosphate regulating endopeptidase X-linked)
- PRELP (proline and arginine rich end leucine rich repeat protein)
- PTCH1 (patched 1)
- PTH (parathyroid hormone)
- RSPO2 (R-spondin 2)
- RUNX2 (RUNX family transcription factor 2)
- SMAD1 (SMAD family member 1)
- SMAD4 (SMAD family member 4)
- SOST (sclerostin)
- SOX10 (SRY-box transcription factor 10)
- SOX9 (SRY-box transcription factor 9)
- SPP1 (secreted phosphoprotein 1)
- TG (thyroglobulin)
- TGFB1 (transforming growth factor beta 1)
- TGFB3 (transforming growth factor beta 3)
- TLR5 (toll like receptor 5)
- TNF (tumor necrosis factor)
- TNFAIP6 (TNF alpha induced protein 6)
- VDR (vitamin D receptor)
- VEGFA (vascular endothelial growth factor A)
- VKORC1 (vitamin K epoxide reductase complex subunit 1)
- WNT5A (Wnt family member 5A)
- ZBTB16 (zinc finger and BTB domain containing 16)
